filopodium membrane
Homo sapiens, Harmonizome dataset COMPARTMENTS Curated Protein Localization Evidence Scores

The portion of the plasma membrane surrounding a filopodium. (Gene Ontology, GO_0031527)

Set type: cellular component
Association: protein-cellular component associations by integrating evidence from manual literature curation
Measurement: association by literature curation

Genes (16):
ITGA3, ARF6, NF2, GAP43, VASP, SYNE2, SYNE1, PALM, TBC1D10C, ANTXR1, ITGB3, ITGAV, UTRN, DMD, FZD9, TTYH1
